trifluridine
Homo sapiens, Probes & Drugs

Targets (9):
- ADRA1A (adrenoceptor alpha 1A): cellular pActivity 4.55
- ALOX12 (arachidonate 12-lipoxygenase, 12S type): biochemical pActivity 4.95
- AMPC: biochemical pActivity 5.25
- LMNA (lamin A/C): biochemical pActivity 5.7
- PDLIM7 (PDZ and LIM domain 7): cellular pActivity 5.88
- RPL23A (ribosomal protein L23a): biochemical pActivity 5.7
- TMK: biochemical pActivity 4.01
- TMP1: inhibitor
- TYMS (thymidylate synthetase): inhibitor
